Organism: Homo sapiens
Source: Harmonizome dataset GO Biological Process Annotations 2015
Set type: biological process

Genes (11):
AP3B1, AP3M1, GCC2, HGS, NAGPA, NEDD4, RAB7A, SCARB2, SNX16, SORL1, ZFYVE16

Set: protein targeting to lysosome
The process of directing proteins towards the lysosome using signals contained within the protein. (Gene Ontology, GO_0006622)
Link: http://amigo.geneontology.org/amigo/term/GO:0006622
